GO term: cyclin-dependent protein serine/threonine kinase activator activity
Species: Arabidopsis thaliana
Database: Gene Ontology annotations
Description: Binds to and increases the activity of a cyclin-dependent protein serine/threonine kinase.
Identifier: GO:0061575
Parent terms: is a cyclin-dependent protein serine/threonine kinase regulator activity; is a protein serine/threonine kinase activator activity
Aspect: molecular function
Evidence codes: IBA biological aspect of ancestor

Genes annotated directly: enables, IBA (7):
AT5G45190, CKS1, CKS2, CYCT1;1, CYCT1;2, CYCT1;3, CYCT1;4
